Organism: Homo sapiens
Source: ChEA3 tissue library, upper GI
Content: genes co-expressed with the factor in samples of this tissue

Co-expressed genes (300):
EGR4, TBL1X, TTR, TSEN15P1, RP11-366M4.15, SIGLEC15, TRMT9B, TMIGD1, ANKRD26, BP-2168N6.3, HELT, HINT1P1, ACSL1, ARHGEF39, RPL21P66, RP11-603J24.7, RP11-211A18.1, AC019129.1, UCN3, CLUHP4, RPL23AP89, RP11-170N16.1, SPN, MEIOC, RP11-586D19.1,
DEPP1, SLC38A8, TIMM8AP1, RPS20P5, MED12L, LAT2, JTBP1, BCAS4, TTC16, GLB1L3, C1orf105, RP11-438J1.1, CNIH3, CTA-242H14.1, RPL12P25, AC006548.19, C12orf42, CCL19, EPPIN, SPRY2, SDS, GCC2, RP11-483G21.3, NEUROD1, NKX2-2,
PDZD7, RP11-69M1.4, RP11-1070A24.1, SPAG16, MEFV, SSTR2, RFX6, VWA5B1, HEPACAM2, AL356289.1, RNF8, CFAP92, DCDC1, CCDC157, IGFBPL1, GDF5, TIMM8BP2, ALMS1P1, DDX55P1, BTG2, MRNIP, CFAP299, NHLRC4, UBE2D3P1, SPEF2,
SLC35F3, RP11-458F8.3, SRSF11, RP11-436J20.1, DRD1, ADAMTSL3, CEP290, FHAD1, KIAA2012, FZD8, CFAP251, ISL1, AURKAP1, AC105402.3, CTD-2161E19.1, ABCC11, FLJ42102, DDHD1, CCDC191, ZNF66, SRARP, MNS1, CCDC39, CCDC198, OR4A14P,
PRKCG, PMS2P6, ZNF260, ZNF621, CFAP263, RPL37P15, BEND2, CSPP1, INSM1, CFC1B, ZNF239, RPSAP29, DNAI3, RPS11P7, PCBP4, AADACL2, HMGB1P3, NAAA, ANKRD36, SLC16A10, HNRNPA1P76, BLK, ADAT2, NACAP5, RP11-339B21.8,
ABHD1, RP11-864N7.2, VWA3B, CCDC146, KCNH6, GHRL, SERTAD4BP, CHCHD6, ERBB4, SLC11A1, CECR2, AC006978.6, LINC00933, TYR, NECTIN4-AS1, TMEM120B, CREG2, TNFRSF9, RP11-313P13.4, AP002962.1, CFAP36, RPL34P23, CKLF-CMTM1, PUS1, FAM221A,
AC004953.1, LACTB, CFAP53, RP13-15M17.1, QTRT2, TLCD2, WDR70, ZNF254, RP11-40C6.2, AC091633.2, RP1-274L7.4, ZNF440, RP11-1072C15.1, RPLP1P11, RP11-481K16.2, HNRNPA3P3, NANOS1, VNN1, XPC, PLAG1, C12orf75, PDE8B, CIMIP5, RP11-346I3.2, RP11-339B9.1,
INTU, CCDC180, SRL, NFKBIL1, CDC40, ALDH8A1, CFC1, RSPH4A, DNAH11, MYOM2, PCDHGA1, BTBD17, ANKRD11, DNAH12, POU3F2, METRN, CCL5, PNPT1P1, RP11-477G18.2, GSDMA, RP11-124L9.6, OAZ3, CFAP45, EGF, AC007040.11,
GPR62, CEP126, ARIH2OS, MEIG1, BMP4, CCDC93, CTD-2267D19.4, TECRL, SPATA2P1, RP11-583F2.1, OVCH2, ZNF280D, GPR160, GPLD1, CPM, TSPYL2, CERS1, HNRNPCP2, RP11-341D18.2, GIPR, ANKRD36B, AC002429.5, TRAPPC5, RPL34P33, XRCC2,
WDR49, EXOSC8, AC016727.3, DNAH3, TFPI, RP4-620F22.3, ZNF829, BAIAP3, ABCA13, BSN, PPHLN1, ZNF8, PKIB, MORF4L1P1, CACNG8, NTAN1, CIBAR2, RINL, SLC43A2, C2orf81, RP11-373E16.1, AP003068.18, IK, PDPN, ASAH1,
UPF2, ARL11, ZNF830, CEP152, RP11-58E21.1, TRAPPC3L, RP11-19N8.2, DNAJA4, SDHAP3, ZNF766, GTPBP3, MTND4P30, CTD-2666L21.3, KIF6, RP11-147L13.7, PALD1, SLC25A41, AC008753.3, PET100, MBD4, RAD1, ATP6V0D2, RP11-371A22.1, CRLF2, ANKRD45,
ADCY1, RAB3B, BRD7, FBLN5, RP11-977G19.10, CLK4, NPAS4, XKR9, SLC44A5, METTL21A, RP11-313J2.1, SFI1, DNAI7, SPAG17, RP9P, ARX, PPP1R1A, REXO1L1P, A1BG, ZNF826P, SAXO6, TMEM68, RPLP1P6, SNRNP27, ZNF490

Transcription factor: ZNF844 (zinc finger protein 844)
